Organism: Homo sapiens
Source: Enrichr library Reactome 2022
Set type: genes taking part in a curated pathway
Resource: https://reactome.org/download-data

Genes (26):
ALK, CD274, EP300, FRS2, HDAC1, HDAC2, HDAC3, HIF1A, IL2RG, IRS1, JAK3, MYC, MYCN, PIK3CA, PIK3CB, PIK3R1, PIK3R2, PLCG1, PRDM1, PTN, PTPN6, PTPRZ1, SHC1, SIN3A, SRC,
STAT3

Gene set: Signaling By ALK R-HSA-201556
